# CNDP2

Organism: Homo sapiens
Source: miEAA, miRTarBase mature

microRNAs (9):
- hsa-miR-30a-5p
- hsa-let-7b-5p
- hsa-miR-493-3p
- hsa-miR-218-5p
- hsa-miR-580-3p
- hsa-miR-526b-5p
- hsa-miR-155-5p
- hsa-miR-24-3p
- hsa-miR-539-5p
